GO term: cytoskeleton-dependent intracellular transport
Species: Dictyostelium discoideum
Database: Gene Ontology annotations
Description: The directed movement of substances along cytoskeletal fibers such as microfilaments or microtubules within a cell.
Identifier: GO:0030705
Parent terms: is a intracellular transport
Child terms with annotated genes: transport along microtubule (10); vesicle cytoskeletal trafficking (7)
Aspect: biological process
Evidence codes: IBA biological aspect of ancestor; IEA electronic annotation

Genes annotated directly (1):
- hook (hook family protein): involved in, IEA; IBA

Genes annotated directly: involved in, IBA (8):
kif10, kif11, kif12, kif2, kif3, kif7, kif8, kif9

Further genes annotated to more specific terms (11):
arpA, DDB_G0268116, DDB_G0282223, DDB_G0292450, dhcA, dicA, dynB, hd, kif1, nudE, racC
